positive regulation of MAPK cascade (GO:0043410)
Caenorhabditis elegans, WormEnrichr library Coexpression Predicted GO Biological Process 2018

Set type: genes predicted for the term from their co-expression with genes already linked to it

Genes (174):
nhr-3, bar-1, snf-11, ZC190.4, egl-10, deb-1, unc-14, hif-1, hda-4, lin-59, che-12, saeg-1, lin-14, egl-8, lin-18, ace-2, kin-1, sesn-1, twk-8, avr-14, syd-1, unc-53, tni-4, soc-2, nhl-1,
acy-1, ptl-1, hlh-11, unc-9, snf-12, mrp-1, clip-1, jnk-1, snf-3, gtl-1, cka-2, Y42A5A.1, egl-15, ncr-1, kcc-2, frm-3, lfe-2, gbb-1, tank-1, slo-1, gpa-17, dhhc-2, pdfr-1, sma-9, uig-1,
unc-73, nca-2, unc-96, jun-1, lgc-39, pat-12, acy-3, madf-9, vab-10, ipp-5, ace-1, tom-1, let-756, dgk-1, eps-8, plc-1, ras-1, mef-2, mca-2, sulp-8, gar-3, vhp-1, kin-2, aat-5, pde-1,
sta-2, unc-68, pat-2, che-3, fut-8, unc-41, sem-4, mlk-1, mgl-2, nac-3, abts-3, pxl-1, egl-44, feh-1, gpcp-1, aex-3, pgp-10, nlg-1, ccch-1, unc-82, cccp-1, dyc-1, lgc-50, unc-36, C01C4.3,
camt-1, unc-79, unc-89, tat-2, catp-7, gid-2, gon-1, C04E12.4, F21D12.3, atgp-1, rpm-1, kgb-1, qui-1, Y70G10A.3, unc-105, dlk-1, slo-2, unc-13, zfh-2, trak-1, vha-5, unc-83, unc-104, dep-1, dop-5,
prk-1, unc-10, unc-103, mrp-2, cca-1, jph-1, bug-1, rbc-1, ist-1, tpa-1, ckr-2, tax-6, egl-2, kin-29, olrn-1, unc-16, exc-7, unc-7, unc-80, plx-2, pde-4, gcy-28, tub-2, egl-19, unc-43,
gap-1, lin-2, cpna-5, sma-10, F54D1.6, cfi-1, lat-2, fbl-1, rbf-1, myo-1, trk-1, nep-2, unc-2, gpa-7, tnt-4, exc-5, tmc-1, kin-36, abt-2, unc-49, frm-1, avr-15, gar-2, ceh-18
